Organism: Homo sapiens
Source: miEAA, miRTarBase mature

microRNAs (138):
- hsa-miR-6795-5p
- hsa-miR-137-3p
- hsa-miR-30d-5p
- hsa-miR-6756-5p
- hsa-miR-3921
- hsa-miR-301b-5p
- hsa-miR-513a-3p
- hsa-miR-5087
- hsa-miR-483-3p
- hsa-miR-558
- hsa-miR-6885-5p
- hsa-miR-7109-5p
- hsa-miR-1304-3p
- hsa-miR-6772-3p
- hsa-miR-3675-3p
- hsa-miR-144-3p
- hsa-miR-548ay-3p
- hsa-miR-3690
- hsa-miR-431-5p
- hsa-miR-3681-3p
- hsa-miR-599
- hsa-miR-4764-5p
- hsa-miR-6893-3p
- hsa-miR-4525
- hsa-miR-4725-3p
- hsa-miR-410-3p
- hsa-miR-4694-3p
- hsa-miR-6751-3p
- hsa-miR-370-3p
- hsa-miR-7111-5p
- hsa-miR-3606-3p
- hsa-miR-591
- hsa-miR-548av-3p
- hsa-miR-513a-5p
- hsa-miR-1199-5p
- hsa-miR-889-3p
- hsa-miR-545-5p
- hsa-miR-101-3p
- hsa-miR-146a-3p
- hsa-miR-6766-5p
- hsa-miR-139-5p
- hsa-miR-4729
- hsa-miR-4487
- hsa-miR-4651
- hsa-miR-92a-2-5p
- hsa-miR-6817-3p
- hsa-miR-6865-3p
- hsa-miR-106b-5p
- hsa-miR-5010-5p
- hsa-miR-7110-5p
- hsa-miR-655-3p
- hsa-miR-1976
- hsa-miR-5196-5p
- hsa-miR-3150b-5p
- hsa-miR-548aa
- hsa-miR-4653-5p
- hsa-miR-3150a-5p
- hsa-miR-4773
- hsa-miR-4738-3p
- hsa-miR-374c-5p
- hsa-miR-6801-5p
- hsa-miR-6751-5p
- hsa-miR-6873-3p
- hsa-miR-3143
- hsa-miR-216a-3p
- hsa-miR-301a-5p
- hsa-miR-548t-3p
- hsa-miR-4271
- hsa-miR-4268
- hsa-miR-589-3p
- hsa-miR-513c-3p
- hsa-miR-6870-5p
- hsa-miR-4472
- hsa-miR-582-3p
- hsa-miR-548ap-3p
- hsa-miR-522-3p
- hsa-miR-421
- hsa-miR-1178-5p
- hsa-miR-224-3p
- hsa-miR-671-5p
- hsa-miR-4720-3p
- hsa-miR-608
- hsa-miR-143-3p
- hsa-miR-6842-5p
- hsa-miR-510-3p
- hsa-miR-450a-1-3p
- hsa-miR-6507-5p
- hsa-miR-5698
- hsa-miR-1275
- hsa-miR-3619-3p
- hsa-miR-593-3p
- hsa-miR-4723-5p
- hsa-miR-3658
- hsa-miR-6752-5p
- hsa-miR-6892-3p
- hsa-miR-6887-5p
- hsa-miR-4684-5p
- hsa-miR-4447
- hsa-miR-6782-5p
- hsa-miR-942-5p
- hsa-miR-6895-3p
- hsa-miR-3160-3p
- hsa-miR-4719
- hsa-miR-5195-5p
- hsa-miR-27a-3p
- hsa-miR-27b-3p
- hsa-miR-4747-5p
- hsa-miR-548c-3p
- hsa-miR-6818-3p
- hsa-miR-3202
- hsa-miR-548g-3p
- hsa-miR-4254
- hsa-miR-5692a
- hsa-miR-3912-3p
- hsa-miR-218-5p
- hsa-miR-155-5p
- hsa-miR-543
- hsa-miR-4776-5p
- hsa-miR-4303
- hsa-miR-4723-3p
- hsa-miR-4709-5p
- hsa-miR-539-3p
- hsa-miR-328-5p
- hsa-miR-3183
- hsa-miR-582-5p
- hsa-miR-7110-3p
- hsa-miR-4448
- hsa-miR-485-3p
- hsa-miR-128-3p
- hsa-miR-4665-5p
- hsa-miR-548at-3p
- hsa-miR-4804-3p
- hsa-miR-145-5p
- hsa-miR-6780b-5p
- hsa-miR-6769b-3p
- hsa-miR-625-5p
- hsa-miR-6803-5p
- hsa-miR-4635

microRNA set: RREB1
